dystonia 31
Homo sapiens, Alliance of Genome Resources disease annotations

A dystonia characterized by age at onset ranges from childhood to young adulthood with involuntary muscle twisting movements and postural abnormalities affecting the upper and lower limbs, neck, face, and trunk. Some patients may have orofacial dyskinesia resulting in articulation and swallowing difficulties that has material basis in homozygous or compound heterozygous mutation in the AOPEP gene on chromosome 9q22.

Identifier: DOID:0060938
Synonyms: DYT31; Zech-Boesch syndrome
Parent terms: is a autosomal recessive disease; is a dystonia
Evidence codes: IAGP association of genotype and phenotype

Associated genes (1):
- AOPEP (aminopeptidase O (putative)): implicated, IAGP
